Organism: Homo sapiens
Source: Harmonizome dataset DGIdb Drug Targets 2026
Set type: drug
Association: protein-drug associations by data aggregation and curation
Measurement: association by data aggregation

Genes (12):
- PRKDC (protein kinase, DNA-activated, catalytic subunit)
- HCK (HCK proto-oncogene, Src family tyrosine kinase)
- SRC (SRC proto-oncogene, non-receptor tyrosine kinase)
- PDGFRA (platelet derived growth factor receptor alpha)
- ABL1 (ABL proto-oncogene 1, non-receptor tyrosine kinase)
- PIK3CD (phosphatidylinositol-4,5-bisphosphate 3-kinase catalytic subunit delta)
- PIK3CB (phosphatidylinositol-4,5-bisphosphate 3-kinase catalytic subunit beta)
- MTOR (mechanistic target of rapamycin kinase)
- PIK3CG (phosphatidylinositol-4,5-bisphosphate 3-kinase catalytic subunit gamma)
- KDR (kinase insert domain receptor)
- PIK3CA (phosphatidylinositol-4,5-bisphosphate 3-kinase catalytic subunit alpha)
- EGFR (epidermal growth factor receptor)

Gene set: PP-121
Link: https://dgidb.org/results?searchType=drug&searchTerms=PP-121
